Organism: Homo sapiens
Source: ChEA3 tissue library, retina
Content: genes co-expressed with the factor in samples of this tissue

Co-expressed genes (299):
C12orf75, FOXM1, CORO1C, STEAP1, ATP8B1, CEP55, FRMD6, GLIPR1, PALM2AKAP2, RECQL, UGCG, IKBIP, PHLDA2, DIAPH3, ANLN, GINS4, ACTR3, TACC3, HERC4, EDEM1, PRR11, SHCBP1, PLEKHN1, TFDP1, ERLIN1,
SDC1, STEAP1B, KIF20B, ANO10, FOSL1, TRIM6, AXL, CPOX, DLC1, KIF23, CAPN2, AC093616.4, DLGAP5, ANXA2, UCN2, MBNL1, SERINC2, CCBE1, ITPKA, MAP7D3, GTSE1, CENPE, ELK3, VPS26A, NRGN,
CDC42EP3, TPM4, SH3BP4, ANKRD1, CDCA2, LRRC8E, EVI2A, TUBB6, MYOF, SERPINB8, STEAP3, NIBAN2, ADK, GBP3, GLRX3, PSMD2, CBR3, ARF6, IFNWP19, DCBLD2, MME, C1QTNF2, CENPW, EIF5A, CAP1,
REXO2, CGB8, MELK, E2F7, RRS1, FAS, NMT2, DCBLD1, SH2B3, GLTP, ANTXR2, IFNE, ITGB1, PDCD1LG2, GPR176, STAT6, PLCB3, VEGFC, MT2A, KIF20A, CFAP45, RPSAP52, NAA50, STARD13, YY2,
AOX1, CKLF-CMTM1, LGALS1, TMEM71, MSRB3, CKAP2L, AMIGO2, PAWR, DPP9, FXYD5, BATF3, ULBP2, MSN, S100A16, ACTR2, RAP1B, PDLIM1P4, FHL2, TMEM233, HYI, BAX, MT1E, MARCHF4, CDKN3, CFL1,
ARHGAP11A, AC098614.2, MTFR2, LIMS1, CBFB, ATP5MC1P4, AC108463.2, CLCF1, SSR3, TRIM14, SCN9A, SRPX, INHBA, FST, ANXA1, TWIST1, NPM1P9, BCL10, CTTN, S100A3, LRRFIP1, ARPC2, SLC22A4, TMOD3, EIF2AK4,
VCL, EMP3, GLRX2, ERCC6L, TMEM44, BUB3, ARPC5, TWIST2, RP11-686D22.7, PBK, VASP, CAPZA1, DTYMK, STK17A, CPNE7, HMGA1, AC093724.2, ATL3, PLIN3, IQGAP3, DLG1, BUB1, TAGLN2, TAX1BP3, UGDH,
TOMM34, WNT5B, CMKLR2, FMNL3, SZRD1, FLNA, CLMP, CLIC4, ADAM9, RP11-686D22.3, NR2F2, CLIC1, ITGA5, LMNB2, PPM1F, UHRF1, PABPC4, ARHGEF10, CREB3L2, CENPA, TNFRSF12A, RUNX2, PTPN11, APOBEC3B, CENPI,
RP11-529A4.4, ULBP3, PPRC1, CALHM2, PPP1R14B, IKBKE, NKX2-5, KMT5A, SEPTIN10, RAI14, POGLUT3, PSMD4P1, STBD1, CIT, MSANTD3, RP11-564P9.1, SWAP70, UAP1, EVA1A, PRC1, CTB-60B18.15, ENTPD7, RAP2B, PLA2G12AP1, RAB10,
FAM86DP, ALX1, DEPDC1, NT5E, NAP1L4P1, TXNRD1, SGO2, KIF11, FHOD1, RP2, NAT1, RPL29P19, PAPSS2, KCTD9, PI4K2B, HSF2BP, SH2D5, MGLL, TICAM2, PHLDA1, BUB1B, TOR4A, NEXN, MLPH, UBASH3B,
PLK2, ARL4C, TLN1, RHOA, UHMK1, NDE1, RPS9P1, RACGAP1, RUNX1, ATP8B2, TK1, SFRP1, CPA3, ZNF703, TROAP, VAMP5, NKX3-2, SACK1D, XKR3, AIDA, QSOX1, PPP1R18, PARP4, SKA3, ARPC1B,
NETO2, NLRP10, SNX7, CCNA2, IPO8, ACTB, CTB-75G16.1, POC1A, NEDD1, HJURP, GALNT7, RALB, SAPCD2, CSPG4, IGKV1OR-2, PIP4K2A, RRM2, IRAK1, RAB35, ADAT3, STK17B, RASA3, PCED1B, BAG3

Transcription factor: ARNTL2 (basic helix-loop-helix ARNT like 2)
